decreased protein localization to ascospore wall
Schizosaccharomyces pombe, PomBase single-locus phenotype annotations

A cell phenotype in which the localization of a protein to the ascospore wall is decreased.

Identifier: FYPO:0005133
Synonyms: decreased protein localisation to ascospore wall; decreased protein localization to spore wall; reduced protein localization to ascospore wall
Parent terms: is a abnormal protein localization during meiotic cell cycle

Genes whose perturbation gives this phenotype (1):
- cda1 (chitin deacetylase Cda1): cda1delta (deletion, microscopy) PMID:24623719
